Organism: Sus scrofa
Source: Gene Ontology annotations
Aspect: biological process
Evidence codes: IEA electronic annotation

Genes annotated directly (1):
- SPINK5 (serine peptidase inhibitor Kazal type 5): involved in, IEA

GO term: negative regulation of antibacterial peptide biosynthetic process
Any process that stops, prevents, or reduces the frequency, rate, or extent of antibacterial peptide biosynthesis.
Identifier: GO:0002809
Synonyms: down regulation of antibacterial peptide biosynthetic process; down-regulation of antibacterial peptide biosynthetic process; downregulation of antibacterial peptide biosynthetic process
Parent terms: is a negative regulation of antibacterial peptide production; is a negative regulation of antimicrobial peptide biosynthetic process; is a regulation of antibacterial peptide biosynthetic process
Regulates: negatively regulates antibacterial peptide biosynthetic process
